Organism: Homo sapiens
Source: Enrichr library GO Biological Process 2026
Set type: genes annotated to a Gene Ontology biological process
Resource: http://www.geneontology.org/

Genes (33):
- ERFE (erythroferrone)
- NR0B1 (nuclear receptor subfamily 0 group B member 1)
- CBFA2T3 (CBFA2/RUNX1 partner transcriptional co-repressor 3)
- SIRT6 (sirtuin 6)
- GIT1 (GIT ArfGAP 1)
- MST1 (macrophage stimulating 1)
- KAT2A (lysine acetyltransferase 2A)
- SIK1 (salt inducible kinase 1)
- HDAC4 (histone deacetylase 4)
- AP2A1 (adaptor related protein complex 2 subunit alpha 1)
- NCOR1 (nuclear receptor corepressor 1)
- FBP1 (fructose-bisphosphatase 1)
- ACTN3 (actinin alpha 3)
- CLK2 (CDC like kinase 2)
- MTCL2 (microtubule crosslinking factor 2)
- INS (insulin)
- PGP (phosphoglycolate phosphatase)
- CRY1 (cryptochrome circadian regulator 1)
- EP300 (EP300 lysine acetyltransferase)
- NUPR1 (nuclear protein 1, transcriptional regulator)
- TGFB1 (transforming growth factor beta 1)
- TIGAR (TP53 induced glycolysis regulatory phosphatase)
- PLEK (pleckstrin)
- C1QTNF12 (C1q and TNF related 12)
- TRIM63 (tripartite motif containing 63)
- PPARA (peroxisome proliferator activated receptor alpha)
- C1QTNF3 (C1q and TNF related 3)
- USP7 (ubiquitin specific peptidase 7)
- CLTC (clathrin heavy chain)
- FLCN (folliculin)
- GCK (glucokinase)
- ADIPOQ (adiponectin, C1Q and collagen domain containing)
- STING1 (stimulator of interferon response cGAMP interactor 1)

Set: Negative Regulation of Carbohydrate Metabolic Process (GO:0045912)
